compound 7 [Nguyen et al., 2023]
Homo sapiens, Probes & Drugs

Targets (5):
- ACVR1 (activin A receptor type 1): inhibitor; biochemical pActivity 6.03
- FGFR3 (fibroblast growth factor receptor 3): inhibitor; biochemical pActivity 8.25
- FGFR1 (fibroblast growth factor receptor 1): inhibitor; biochemical pActivity 7.05
- FGFR4 (fibroblast growth factor receptor 4): inhibitor; biochemical pActivity 6.45
- FGFR2 (fibroblast growth factor receptor 2): inhibitor; biochemical pActivity 8.28
